Disease: craniopharyngioma
Species: Rattus norvegicus
Database: Rat Genome Database disease ontology annotations
Description: A benign pituitary-region neoplasm that originates from Rathke's pouch. The two major histologic and clinical subtypes are adamantinous (or classical) craniopharyngioma and papillary craniopharyngioma. The adamantinous form presents in children and adolescents as an expanding cystic lesion in the pituitary region. The cystic cavity is filled with a black viscous substance and histologically the tumor is composed of adamantinomatous epithelium and areas of calcification and necrosis. Papillary craniopharyngiomas occur in adults, and histologically feature a squamous epithelium with papillations. (From Joynt, Clinical Neurology, 1998, Ch14, p50)
Identifier: DOID:3840
Synonyms: adult craniopharyngioma; adult craniopharyngiomas; Child Craniopharyngioma; Child Craniopharyngiomas; Craniopharyngiomas; neoplasm of Rathke's pouch
Parent terms: is a central nervous system benign neoplasm; is a neuroectodermal tumor
Child terms with annotated genes: adamantinous craniopharyngioma (2)
Evidence codes: ISO sequence orthology

Genes annotated directly (7):
- Apc (APC regulator of WNT signaling pathway): ISO from ClinVar PMID:10051640
- Braf (B-Raf proto-oncogene, serine/threonine kinase): ISO from CTD PMID:24413733
- Ctnnb1 (catenin beta 1): ISO from CTD PMID:24413733
- Nf1 (neurofibromin 1): ISO from ClinVar PMID:25741868
- Pdgfra (platelet derived growth factor receptor alpha): disease progression, ISO PMID:20190664
- Ptch1 (patched 1): ISO from ClinVar PMID:25741868
- Tsc1 (TSC complex subunit 1): ISO from ClinVar PMID:22161988

Further genes annotated to more specific terms (1):
- Crebbp (CREB binding lysine acetyltransferase)
